# positive regulation of signal transduction (GO:0009967)

Organism: Caenorhabditis elegans
Source: WormEnrichr library GO Biological Process GeneRIF
Set type: genes linked to the term through PubMed papers that mention both

Genes (26):
age-1, ced-3, ced-4, ced-9, daf-16, daf-2, dbl-1, dop-3, dsh-2, egl-1, fpn-1.1, ins-1, mig-5, nep-2, pmk-3, rsks-1, skn-1, sma-10, sma-6, sma-9, snet-1, tom-1, unc-13, unc-18, vab-3,
wwp-1
